# interstitial matrix

Organism: Homo sapiens
Source: Harmonizome dataset GO Cellular Component Annotations
Set type: cellular component
Association: gene-cellular component associations from curated gene annotations
Measurement: association by literature curation

A type of extracellular matrix found in interstitial connective tissue, characterized by the presence of fibronectins, proteoglycans, and types I, III, V, VI, VII and XII collagens. (Gene Ontology, GO_0005614)

Genes (15):
VWA1, VIT, TNC, CCDC80, KAZALD1, ABI3BP, ECM2, MAMDC2, ADAMTSL4, VWC2, C6orf15, EGFLAM, SMOC2, COL14A1, NAV2

Link: http://amigo.geneontology.org/amigo/term/GO:0005614
